Organism: Macaca mulatta
Source: Gene Ontology annotations
Aspect: cellular component
Evidence codes: IBA biological aspect of ancestor; IEA electronic annotation; ISS sequence or structural similarity

Genes annotated directly (4):
- KCNJ2 (potassium inwardly rectifying channel subfamily J member 2): located in, IEA; ISS
- SCN2B (sodium voltage-gated channel beta subunit 2): is active in, IEA
- DYSF (dysferlin): located in, IEA | is active in, IBA
- SLC8A1 (solute carrier family 8 member A1): is active in, IBA

Genes annotated directly: located in, IEA (25):
- CACNB3 (calcium voltage-gated channel auxiliary subunit beta 3)
- FXYD1 (FXYD domain containing ion transport regulator 1)
- REM1 (RRAD and GEM like GTPase 1)
- ANK2 (ankyrin 2)
- ATP1A2 (ATPase Na+/K+ transporting subunit alpha 2)
- ATP1A4 (ATPase Na+/K+ transporting subunit alpha 4)
- ANK3 (ankyrin 3)
- RYR1 (ryanodine receptor 1)
- ATP2B4 (ATPase plasma membrane Ca2+ transporting 4)
- SCN1A (sodium voltage-gated channel alpha subunit 1)
- ATP1A1 (ATPase Na+/K+ transporting subunit alpha 1)
- CACNA1C (calcium voltage-gated channel subunit alpha1 C)
- SCN5A (sodium voltage-gated channel alpha subunit 5)
- CACNA1D (calcium voltage-gated channel subunit alpha1 D)
- CAV3 (caveolin 3)
- STAC3 (SH3 and cysteine rich domain 3)
- CLCN1 (chloride voltage-gated channel 1)
- ATP1B1 (ATPase Na+/K+ transporting subunit beta 1)
- CACNA2D1 (calcium voltage-gated channel auxiliary subunit alpha2delta 1)
- STBD1 (starch binding domain 1)
- CACNB2 (calcium voltage-gated channel auxiliary subunit beta 2)
- PPP3CB (protein phosphatase 3 catalytic subunit beta)
- BIN1 (bridging integrator 1)
- NOS1 (nitric oxide synthase 1)
- CACNA1S (calcium voltage-gated channel subunit alpha1 S)

Further genes annotated to more specific terms (3):
CACNG1, CACNG6, CACNG7

GO term: T-tubule
Invagination of the plasma membrane of a muscle cell that extends inward from the cell surface around each myofibril. The ends of T-tubules make contact with the sarcoplasmic reticulum membrane.
Identifier: GO:0030315
Synonyms: transverse tubule
Parent terms: is a cellular anatomical structure; part of sarcolemma
Child terms with annotated genes: L-type voltage-gated calcium channel complex (8)
